# Regulatory T (Treg) cell:Colorectum

Organism: Homo sapiens
Source: Enrichr library CellMarker Augmented 2021
Set type: marker genes of a cell type
Resource: http://biocc.hrbmu.edu.cn/CellMarker/

Genes (99):
GZMM, TRAV12-2, TRAV38-2DV8, TRBV6-1, TRAV26-1, FOXP3, TRAV1-1, TRAV35, TRBV15, TRBV5-6, TRAV4, CD7, TRAV34, TRBV4-1, FTH1P22, TRBV12-5, TRBV5-4, TRBV6-6, TRDV1, TRBV4-2, TRBV18, TRBV21-1, TRBV24-1, ZAP70, TRAV25,
TRAV19, TRAV8-3, CD247, TRAV22, TRAV8-1, TRAV6, TRAV29DV5, TRAV20, TRAV27, UBASH3A, TRBV3-1, TRAV21, ICOS, TRBV11-3, TRBV6-2, TRAV9-2, TRAV13-2, TRAV24, TRAV8-4, TRAV5, TRBV20-1, TRBV27, TRAV41, TRBV29-1, CD40LG,
TRBV12-3, TRAV12-3, TRAV2, CD2, TRBV7-2, TRAV10, TRBV30, SIRPG, TRAV17, TRBV9, TRBC1, TRAV3, TRAV26-2, TRBV7-3, TRBV23-1, NCR3, TRBV6-4, TRAV36DV7, TRBV5-1, TRAV8-2, TRAV16, CXCR3, TRBV6-5, TRBV11-1, TRAV23DV6,
TRBV19, TRBV7-8, TRBV10-3, TRAV1-2, TRBV10-2, CD5, TRBV7-9, TRAV39, TRAV30, TRBV14, TRBV7-6, TBX21, TRAV38-1, CD3E, CD3D, IL2RB, TRAV14DV4, PDCD1, TRAV12-1, TRAV13-1, CTLA4, TRBV5-5, TRBV2, TRAV8-6
